# regulation of postsynaptic specialization assembly

Organism: Bos taurus
Source: Gene Ontology annotations
Aspect: biological process
Evidence codes: IBA biological aspect of ancestor

Any process that modulates the frequency, rate or extent of postsynaptic specialization assembly, the aggregation, arrangement and bonding together of a set of components to form a postsynaptic specialization.

Genes annotated directly (1):
- ARHGEF9 (Cdc42 guanine nucleotide exchange factor 9): involved in, IBA

Further genes annotated to more specific terms (9):
CASKIN1, CBLN1, GRID2, IL1RAP, LRFN4, LRRC4B, PRICKLE1, PTK2B, PTPRS

Identifier: GO:0099150
Parent terms: is a regulation of organelle assembly
Regulates: regulates postsynaptic specialization assembly
Child terms with annotated genes: regulation of postsynaptic density assembly (9)
